Organism: Bos taurus
Source: Gene Ontology annotations
Aspect: molecular function
Evidence codes: IEA electronic annotation

Genes annotated directly (1):
- A0AAA9S9T4: enables, IEA

GO term: inositol 1,4,5-trisphosphate receptor activity involved in regulation of postsynaptic cytosolic calcium levels
Any inositol 1,4,5-trisphosphate receptor activity that is involved in regulation of postsynaptic cytosolic calcium ion concentration.
Identifier: GO:0098695
Synonyms: IP3 receptor activity involved in regulation of postsynaptic cytosolic calcium levels
Parent terms: is a inositol 1,4,5-trisphosphate-gated calcium channel activity
